STK16
Homo sapiens, miEAA, miRTarBase mature

microRNAs (4):
- hsa-miR-26b-5p
- hsa-miR-324-3p
- hsa-miR-365a-3p
- hsa-miR-744-5p
